Therapeutic Target Database, literature-reported target

Drugs by highest clinical status
Terminated: ICA-1 (inhibitor)
Investigative: CRT-0004592 (inhibitor)

Function: Is necessary for BCR-ABL oncogene-mediated resistance to apoptotic drug in leukemia cells, protecting leukemia cells against drug-induced apoptosis. In cultured neurons, prevents amyloid beta protein-induced apoptosis by interrupting cell death process at a very early step. In glioblastoma cells, may function downstream of phosphatidylinositol 3-kinase (PI(3)K) and PDPK1 in the promotion of cell survival by phosphorylating and inhibiting the pro-apoptotic factor BAD. Can form a protein complex in non-small cell lung cancer (NSCLC) cells with PARD6A and ECT2 and regulate ECT2 oncogenic activity by phosphorylation, which in turn promotes transformed growth and invasion. In response to nerve growth factor (NGF), acts downstream of SRC to phosphorylate and activate IRAK1, allowing the subsequent activation of NF-kappa-B and neuronal cell survival. Functions in the organization of the apical domain in epithelial cells by phosphorylating EZR. This step is crucial for activation and normal distribution of EZR at the early stages of intestinal epithelial cell differentiation. Forms a protein complex with LLGL1 and PARD6B independently of PARD3 to regulate epithelial cell polarity. Plays a role in microtubule dynamics in the early secretory pathway through interaction with RAB2A and GAPDH and recruitment to vesicular tubular clusters (VTCs). In human coronary artery endothelial cells (HCAEC), is activated by saturated fatty acids and mediates lipid-induced apoptosis. Involved in early synaptic long term potentiation phase in CA1 hippocampal cells and short term memory formation. Calcium- and diacylglycerol-independent serine/ threonine-protein kinase that plays a general protective role against apoptotic stimuli, is involved in NF-kappa-B activation, cell survival, differentiation and polarity, and contributes to the regulation of microtubule dynamics in the early secretory pathway.
EC number: EC 2.7.11.13
Class: Kinase
Synonyms: nPKC-iota; aPKC-lambda/iota; Protein kinase C iota type; PRKC-lambda/iota; DXS1179E; Atypical protein kinase C-lambda/iota
Gene: PRKCI
Target: Protein kinase C iota (PRKCI)
